Organism: Homo sapiens
Source: MSigDB 2026.2.Hs, KEGG legacy pathways

Members (32):
ACLY, ACO1, ACO2, CS, DLAT, DLD, DLST, FH, IDH1, IDH2, IDH3A, IDH3B, IDH3G, MDH1, MDH2, OGDH, OGDHL, PC, PCK1, PCK2, PDHA1, PDHA2, PDHB, SDHA, SDHB,
SDHC, SDHCP5, SDHD, SUCLA2, SUCLG1, SUCLG2, SUCLG2P2

Set: KEGG_CITRATE_CYCLE_TCA_CYCLE
Citrate cycle (TCA cycle). The citrate cycle (TCA cycle, Krebs cycle) is an important aerobic pathway for the final steps of the oxidation of carbohydrates and fatty acids. The cycle starts with acetyl-CoA, the activated form of acetate, derived from glycolysis and pyruvate oxidation for carbohydrates and from beta oxidation of fatty acids. The two-carbon acetyl group in acetyl-CoA is transferred to the four-carbon compound of oxaloacetate to form the six-carbon compound of citrate. In a series of reactions two carbons in citrate are oxidized to CO2 and the reaction pathway supplies NADH for use in the oxidative phosphorylation and other metabolic processes. The pathway also supplies important precursor metabolites including 2-oxoglutarate. At the end of the cycle the remaining four-carbon part is transformed back to oxaloacetate. According to the genome sequence data, many organisms seem to lack genes for the full cycle , but contain genes for specific segments.
Exact source: hsa00020
